GO term: myeloid leukocyte differentiation
Species: Danio rerio
Database: Gene Ontology annotations
Description: The process in which a relatively unspecialized myeloid precursor cell acquires the specialized features of any cell of the myeloid leukocyte lineage.
Identifier: GO:0002573
Synonyms: myeloid leucocyte differentiation
Parent terms: is a leukocyte differentiation; is a myeloid cell differentiation
Child terms with annotated genes: monocyte differentiation (1); macrophage differentiation (10); osteoclast differentiation (8); granulocyte differentiation (17); myeloid dendritic cell differentiation (1)
Aspect: biological process
Evidence codes: IEA electronic annotation; IMP mutant phenotype

Genes annotated directly (4):
- csf1ra (colony stimulating factor 1 receptor, a): involved in, IEA
- pak4 (p21 protein (Cdc42/Rac)-activated kinase 4): acts upstream of or within, IMP PMID:23032194
- runx1 (RUNX family transcription factor 1): acts upstream of or within, IMP PMID:27751705
- sbds (SBDS ribosome maturation factor): acts upstream of or within, IMP PMID:22872088

Further genes annotated to more specific terms (29):
slc7a7 ncoa2 pir tnfrsf11a sumf1 batf nlrc3l tcta usb1 ncor1 zbtb11 smarcd2 cfap251 spi1b gpr183a jagn1a csf1rb srp54 xpr1b efna2a ada2b srpra jagn1b satb1b nrros
wasla irf2bp2a tyrobp csf3a
